Cell type: Natural killer (NK) cells, NA
Species: Mus musculus
Database: singleCellBase
Subtypes: ILC1s
Papers: Opposing Functions of Interferon Coordinate Adaptive and Innate Immune Responses to Cancer Immune Checkpoint Blockade | Common germline variants of the Human APOE gene modulate melanoma progression and survival | Obesity Shapes Metabolism in the Tumor Microenvironment to Suppress Anti-Tumor Immunity
Tissue: NA

Markers, PMID 31398344 (4):
Pd1, Pdcd1, Tfnsf10, Tnfsf10

Markers, PMID 32451497 (1):
Ncr1

Markers, PMID 33301708 (3):
Klre1, Ncr1, Klra7
